GOCC_PERINEURONAL_NET
Mus musculus, MSigDB 2026.2.Mm, GO cellular component

perineuronal net

Exact source: GO:0072534

Members (10):
Bcan, Vcan, Tnr, Acan, Hapln2, Ncan, Hapln4, Hapln3, Hapln1, Ptprz1
